# D-glucose transmembrane transport

Organism: Caenorhabditis elegans
Source: Gene Ontology annotations
Aspect: biological process
Evidence codes: IDA direct assay

The process in which D-glucose is transported across a membrane.

Genes annotated directly (1):
- fdgt-1 (Facilitated glucose transporter protein 1): involved in, IDA PMID:23826391

Identifier: GO:1904659
Synonyms: glucose transmembrane transport
Parent terms: is a hexose transmembrane transport
